Organism: Homo sapiens
Source: Harmonizome dataset Pathway Commons Protein-Protein Interactions
Set type: interacting protein
Association: protein-protein associations from low-throughput or high-throughput protein-protein interaction data
Measurement: association by data aggregation

Genes (34):
AGT ATXN1 B2M CA2 CSTB E2F4 E2F5 EIF4H EPB42 GOLGA4 H4C6 HDAC3 HNRNPA2B1 HSBP1 LIN37 LIN52 LIN54 LIN9 MYBL1 MYBL2 NCOR1 NPM1 NSFL1C PARK7 PDAP1
PRDX5 RBBP4 RBL2 RPLP2 SRP9 TBL1XR1 TFDP1 TFDP2 UBC

Gene list: SLC4A2
solute carrier family 4 (anion exchanger), member 2.  (NCBI Entrez Gene Database, 6522)
Link: http://www.ncbi.nlm.nih.gov/gene/6522
